# Melanoma M14 BTO:0002805 P001562

Organism: Homo sapiens
Source: Enrichr library ProteomicsDB 2020
Set type: proteins with high abundance in a cell line or tissue by mass spectrometry
Resource: https://www.proteomicsdb.org/

Genes (319):
ABCD1, ABHD12, ACO2, ACOT7, ACOT9, ACSL3, ACSL4, ACTR8, ACY3, ADAT1, ADH6, AFG3L2, AHDC1, AHNAK, AK2, AKT3, ALDH18A1, ALDH1A3, ANKFY1, ANXA5, AP3S2, AP5B1, ARHGAP1, ARHGAP39, ARHGDIA,
ARID5B, ARMC9, ARPC4, ASAH1, ASB9, ATM, ATN1, ATOX1, ATP10D, ATP6V1E1, ATP7A, BARD1, BCOR, BNIP2, C9orf43, CALU, CAPN2, CAPNS1, CAPZA2, CASZ1, CBFA2T2, CBR1, CBR3, CCDC33, CD109,
CD276, CD44, CD63, CENPX, CHM, CHP1, CLCN7, CMTM7, CNN3, CNP, CNRIP1, COMMD9, COPG2, COX6C, CPAP, CPQ, CRK, CRTAP, CSPG4, CSPP1, CTHRC1, CTSB, CTSD, CUL1, CUL7,
CYB561A3, CYB5R3, DDX1, DEPDC7, DOCK5, DSTYK, DYNC2H1, EIF4A1, EMP3, ENG, ENO1, EPB41L3, EPC1, ERCC2, ESYT2, EVI5, FAAP100, FAHD2A, FANCI, FBXO11, FCER1G, FHIP2B, FKBP14, FZD6, GABARAP,
GDAP2, GFM1, GFRA1, GLA, GMPR, GNPDA1, GNPTAB, GNS, GOLT1B, GPI, GPNMB, GPX8, GRAMD4, GSN, GSTK1, GSTM4, GSTO1, GSTP1, GTF2IRD1, HADHA, HADHB, HAT1, HERC2, HEXA, HEXB,
HIBADH, HSP90AB1, IFT81, IL1RAP, INPP4B, IQGAP1, ITPA, KCTD15, KDM6A, KHSRP, KIFAP3, KPNB1, LAMP2, LARP6, LATS1, LDHA, LGALS3, LMTK2, LPCAT2, LRP8, LRRC42, MAN1B1, MANSC1, MANSC4, MAP3K6,
MAST2, MBLAC2, MBNL2, MCM7, MDH1, METTL9, MFN1, MIMS1, MIMS2, MLEC, MMP14, MPDU1, MPP2, MPV17, MREG, MT-CO2, MTCH2, MTRR, MYH10, MYO1C, NAGLU, NARF, NCKAP1, NCS1, NDEL1,
NFATC3, NQO1, NRCAM, NRP2, NT5DC3, NUDT21, OIP5, OSBP, OSBPL1A, OSBPL5, P3H1, PAFAH1B2, PBLD, PDXDC1, PEPD, PGM5, PHF12, PHF21A, PIK3C2G, PIR, PITPNA, PLCG1, PLCL2, PLOD1, PLOD3,
PLXNA1, PLXNA2, PNPLA8, POLI, POMK, POP1, PPM1F, PPP1R13B, PPT1, PRMT7, PROCR, PROX1, PSENEN, PUS7, PXMP4, QDPR, QPRT, QSOX2, RAB11A, RAB1B, RAB27A, RAB29, RAB32, RAB38, RAB5C,
RAB6A, RAB7A, RAC3, RCN3, RDH13, RENBP, REST, RETSAT, RGL2, RIMOC1, RIN1, RNF123, RPA2, RPS6KA3, RPS6KA5, S100B, SAMD4B, SDCBP, SEC23A, SENP6, SEPTIN2, SERPINE2, SFXN3, SIK2, SKIC8,
SLC12A9, SLC23A2, SLC25A3, SLC25A6, SLC67A1, SLC9A6, SNCA, SND1, SNX12, SNX14, SNX4, SORT1, SPATA20, SPC25, SPG21, SREBF2, SRPRB, SSBP1, ST3GAL4, STARD13, STX3, SUMF1, TALDO1, TANC1, TBC1D7,
TBX3, TCHH, TFRC, THAP2, THEM4, TIMM50, TIMP2, TMEM123, TMEM14C, TMX4, TNRC18, TNRC6C, TOMM40, TPCN1, TPM3, TPRG1L, TRERF1, TRIM4, TRMT2B, TSN, TTC21B, TTL, TWF2, TXNDC5, TYMS,
UAP1L1, UBA2, UBL3, UQCRC1, USP40, VAMP3, VAT1, VPS13D, VPS35, WASL, WDR70, WDR81, XRCC5, YIPF2, YWHAE, YWHAH, ZBTB2, ZFYVE27, ZW10
